psychomotor behavior
Danio rerio, ZFIN single-gene phenotypes, by affected structure or process

The specific behavior of an organism that combines cognitive functions and physical movement. For example, driving a car, throwing a ball, or playing a musical instrument.

Identifier: GO:0036343
Parent terms: is a motor behavior
Aspect: biological process

Genes whose perturbation gives this phenotype (1):
- dhcr7 (7-dehydrocholesterol reductase): (decreased process quality) AB/TL + MO1-dhcr7 ZDB-PUB-201021-15
